microRNA set: NONMMUG020553
Species: Mus musculus
Database: miEAA, NPInter precursor

microRNAs (3):
mmu-mir-455, mmu-mir-27a, mmu-mir-27b
